microRNA set: MSI1
Species: Homo sapiens
Database: miEAA, NPInter mature

microRNAs (48):
hsa-miR-1193, hsa-miR-1207-3p, hsa-miR-130a-3p, hsa-miR-138-2-3p, hsa-miR-181a-3p, hsa-miR-181b-5p, hsa-miR-181c-3p, hsa-miR-181d-5p, hsa-miR-185-3p, hsa-miR-186-3p, hsa-miR-1909-3p, hsa-miR-191-3p, hsa-miR-200a-3p, hsa-miR-200b-3p, hsa-miR-21-3p, hsa-miR-2115-3p, hsa-miR-23a-3p, hsa-miR-23b-3p, hsa-miR-23c, hsa-miR-29b-2-5p, hsa-miR-302a-3p, hsa-miR-302b-3p, hsa-miR-302d-3p, hsa-miR-3126-3p, hsa-miR-3175,
hsa-miR-3202, hsa-miR-330-3p, hsa-miR-342-3p, hsa-miR-377-3p, hsa-miR-379-3p, hsa-miR-411-3p, hsa-miR-421, hsa-miR-4262, hsa-miR-4271, hsa-miR-4273, hsa-miR-4306, hsa-miR-4323, hsa-miR-4644, hsa-miR-515-3p, hsa-miR-519e-3p, hsa-miR-548c-3p, hsa-miR-548m, hsa-miR-605-5p, hsa-miR-608, hsa-miR-635, hsa-miR-637, hsa-miR-769-3p, hsa-miR-92a-2-5p
